# FAM214A

Organism: Homo sapiens
Source: miEAA, NPInter mature

microRNAs (13):
hsa-miR-6835-3p, hsa-miR-299-3p, hsa-miR-330-3p, hsa-miR-218-1-3p, hsa-miR-590-3p, hsa-miR-15b-5p, hsa-miR-222-3p, hsa-miR-670-5p, hsa-miR-382-5p, hsa-miR-372-3p, hsa-miR-221-3p, hsa-miR-371a-3p, hsa-miR-217-5p
